Organism: Rattus norvegicus
Source: miRDB v6.0
Method: targets predicted by MirTarget, scored from 50 to 100; a score above 80 is most likely real

Predicted targets, score 80 to 90 (32):
- Cep290 (centrosomal protein 290)
- Fabp5 (fatty acid binding protein 5)
- Rb1cc1 (RB1-inducible coiled-coil 1)
- Spata6 (spermatogenesis associated 6)
- Prr16 (proline rich 16)
- Nhlrc2 (NHL repeat containing 2)
- Zfp608 (zinc finger protein 608)
- Plcl1 (phospholipase C-like 1)
- Kmt5b (lysine methyltransferase 5B)
- Amd1 (adenosylmethionine decarboxylase 1)
- Tfrc (transferrin receptor)
- Pik3ca (phosphatidylinositol-4,5-bisphosphate 3-kinase, catalytic subunit alpha)
- B3galt1 (Beta-1,3-galactosyltransferase 1)
- Jtb (jumping translocation breakpoint)
- Kcnd2 (potassium voltage-gated channel subfamily D member 2)
- Rad21 (RAD21 cohesin complex component)
- Morc3 (MORC family CW-type zinc finger 3)
- Mapk8 (mitogen-activated protein kinase 8)
- Kiaa1191 (KIAA1191 homolog)
- Map2k1 (mitogen activated protein kinase kinase 1)
- Shox2 (SHOX homeobox 2)
- Krtap15-1 (keratin associated protein 15-1)
- Enpp6 (ectonucleotide pyrophosphatase/phosphodiesterase 6)
- Fhl1 (four and a half LIM domains 1)
- Sema3c (semaphorin 3C)
- Chfr (checkpoint with forkhead and ring finger domains)
- Slc16a12 (solute carrier family 16, member 12)
- C1h16orf82 (similar to human chromosome 16 open reading frame 82)
- Slc17a5 (solute carrier family 17 member 5)
- Efhd1 (EF-hand domain family, member D1)
- Nubpl (NUBP iron-sulfur cluster assembly factor, mitochondrial)
- Eno4 (enolase 4)

Predicted targets, score 90 to 100 (20):
- C18h18orf32 (similar to human chromosome 18 open reading frame 32)
- Fem1c (fem-1 homolog C)
- Pdgfrl (platelet-derived growth factor receptor-like)
- Zfp53 (zinc finger protein 53)
- Rab33b (RAB33B, member RAS oncogene family)
- Gnas (GNAS complex locus)
- Ndn (necdin, MAGE family member)
- Mrpl19 (mitochondrial ribosomal protein L19)
- Rab9a (RAB9A, member RAS oncogene family)
- Prmt3 (protein arginine methyltransferase 3)
- Ano6 (anoctamin 6)
- Asic5 (acid sensing ion channel subunit family member 5)
- Sostdc1 (sclerostin domain containing 1)
- Spink2 (serine peptidase inhibitor, Kazal type 2)
- Gtpbp1 (GTP binding protein 1)
- Chd6 (chromodomain helicase DNA binding protein 6)
- Kbtbd2 (kelch repeat and BTB domain containing 2)
- Usp9x (ubiquitin specific peptidase 9, X-linked)
- Dcun1d4 (defective in cullin neddylation 1 domain containing 4)
- Nckap1l (NCK associated protein 1 like)

microRNA: rno-miR-1912-5p
